Organism: Homo sapiens
Source: Enrichr library Orphanet Augmented 2021
Set type: genes associated with a disease
Resource: http://www.orphadata.org/

Genes (101):
NAP1L3 SEZ6L ELAVL4 RGS7BP OPCML IGSF21 SLC35F1 UNC5D CBLN1 CDO1 TMEM200C NCAM1 LRRTM1 RAB3C CHRNA4 NSG2 CLVS2 BRINP1 RUNX1T1 DAB1 NRXN1 TCEAL5 ADCYAP1R1 LRRC3B TMEM132D
SLITRK3 GRIA3 MAGEL2 CNTFR GRID2 HAPLN4 SLC22A17 TTBK1 CADM2 GRIA4 GALNT8 FAT3 ASTN1 ASXL3 PLPPR4 AMPH PTPRD PAK5 TMEM229A GAL3ST3 SALL2 STMN2 NEFM RBFOX1 SPHKAP
SYNDIG1 MAPK4 PTN SLC6A1 GAP43 ASIC2 CSRNP3 PLPPR1 SORCS3 ADGRA1 SNAP91 TAFA5 TMEM179 GNAO1 TMEM35A PNMA8B SEMA5B ADCY8 PLP1 RCAN2 PTPN5 LRRTM3 TRO CACNA1C CADPS
NCAN ST8SIA3 TMEM151B CTNND2 TMEM132B CNTNAP2 KCNT2 PHYHIPL VAT1L GDAP1L1 TCEAL7 GALNT17 SALL1 LSAMP OLFM3 NEFL ZNF423 DUSP26 TCEAL2 KIF5C NUDT10 NLGN4X SHISA6 PCDH8 SYT4
CCKBR

Gene list: Spinocerebellar ataxia type 37 ORPHA:363710
